microRNA set: ADCY1
Species: Homo sapiens
Database: miEAA, miRTarBase mature

microRNAs (5):
hsa-let-7b-5p, hsa-miR-212-3p, hsa-miR-320a-3p, hsa-miR-331-3p, hsa-miR-423-3p
